Gene list: neuromyelitis optica
Species: Homo sapiens
Database: Harmonizome dataset GWASdb SNP-Disease Associations
Description: A central nervous system disease characterized by acute neuritis located_in eye and demyelination located_in optic nerve and located_in spinal cord. (Human Disease Ontology, DOID_8869)
Link: http://jjwanglab.org/gwasdb/gwasdb2/gwasdb2/go_trait/DOID:8869
Set type: disease
Association: gene-disease associations by manual GWAS curation
Measurement: genetic association by data aggregation from genome-wide association and other genetic association studies

Genes (15):
ADARB2, IL22RA2, CNTNAP2, BRPF3, CYP7A1, KCNH1, DPYD, ATP7B, ADRA1A, TNFRSF11A, UTP14C, NCK2, ALG11, SPACA7, FHL3
